Gene list: flexion contracture of digit
Species: Homo sapiens
Database: Harmonizome dataset HPO Gene-Disease Associations
Description: A bent (flexed) finger or toe joint that cannot be straightened actively or passively. It is thus a chronic loss of joint motion due to structural changes in muscle, tendons, ligaments, or skin that prevents normal movement of joints. (Human Phenotype Ontology, HP_0030044)
Link: http://compbio.charite.de/hpoweb/showterm?id=HP:0030044
Set type: phenotype
Association: gene-phenotype associations by mapping disease genes to disease phenotypes
Measurement: association by data aggregation

Genes (162):
ACTG2, ADAMTSL2, ALX3, AMER1, ANTXR2, ARID1B, ASXL1, BCOR, BCR, BMP4, BPNT2, CANT1, CAV1, CCBE1, CCN2, CCN6, CCR6, CDC6, CDH3, CDT1, CHRNA1, CHRND, CHRNG, CHST3, CLCF1,
CNTN1, COL11A1, COL11A2, COL12A1, COL17A1, COL6A1, COL6A2, COL6A3, CRKL, CRLF1, CTDP1, DHODH, DLL3, DOK7, DPM1, DYM, ECE1, ECEL1, EFNB1, EMG1, ERCC1, ERCC2, ERCC5, ERCC6, EZH2,
FAT4, FBN1, FBN2, FERMT1, FGD1, FGFR2, FGFR3, FLNA, FLVCR1, GABRD, GDF5, GJA1, GLI3, GPC3, GPC4, HES7, HLA-DRB1, HOXD13, HSPG2, IGHMBP2, IKBKG, IRF5, ITCH, ITGB4, KAT6B,
KCNAB2, KDM5C, KIAA0319L, L1CAM, LAMA3, LAMB3, LAMC2, LFNG, LIFR, LMBR1, LMNA, MAFB, MAPK1, MBTPS2, MED12, MEGF10, MEGF8, MESP2, MMP2, MYBPC1, MYH3, NAA10, NLRP3, NOD2, NOG,
NSD1, OCRL, ORC1, ORC4, ORC6, PAX3, PEX5, PEX7, PHF6, PHGDH, PHYH, PIEZO2, PITX1, POR, PORCN, PQBP1, PRDM16, PRG4, PSMB8, RAB23, RAPSN, ROR2, RUNX2, SALL1, SATB2,
SCARF2, SETBP1, SH3PXD2B, SHH, SKI, SLC16A2, SLC26A2, SLC29A3, SLC35A3, SLC39A13, SMAD3, SMAD4, SMOC1, SPART, SRCAP, TBX15, TBX2, TBX3, TBX4, TCTN3, TGFBR1, TGFBR2, TMEM70, TNNI2, TNNT3,
TP63, TPM2, TRPS1, TRPV4, TUBB3, UBA1, UPF3B, WNT5A, XYLT1, ZC4H2, ZDHHC9, ZMPSTE24
